ZBTB7A
Homo sapiens, miEAA, miRTarBase mature

microRNAs (154):
hsa-miR-6848-5p, hsa-miR-106a-5p, hsa-miR-4768-3p, hsa-miR-374a-5p, hsa-miR-373-5p, hsa-miR-139-3p, hsa-miR-3606-3p, hsa-miR-664b-3p, hsa-miR-656-3p, hsa-miR-4651, hsa-miR-3184-3p, hsa-miR-4668-3p, hsa-miR-6812-5p, hsa-miR-216b-5p, hsa-miR-185-3p, hsa-miR-4329, hsa-miR-4315, hsa-miR-6863, hsa-miR-4479, hsa-miR-5094, hsa-miR-6808-5p, hsa-miR-637, hsa-miR-374b-5p, hsa-miR-6825-5p, hsa-miR-5010-5p,
hsa-miR-2277-5p, hsa-miR-608, hsa-miR-4797-3p, hsa-miR-100-5p, hsa-miR-4664-5p, hsa-miR-106b-5p, hsa-miR-500b-3p, hsa-miR-4501, hsa-miR-6747-5p, hsa-miR-101-3p, hsa-miR-4423-5p, hsa-miR-1915-3p, hsa-miR-6795-5p, hsa-miR-20a-5p, hsa-miR-7155-5p, hsa-miR-6879-3p, hsa-miR-6886-5p, hsa-miR-548t-5p, hsa-miR-301a-3p, hsa-miR-194-3p, hsa-miR-4514, hsa-miR-4656, hsa-miR-6889-5p, hsa-miR-7111-5p, hsa-miR-590-3p,
hsa-miR-4649-5p, hsa-miR-410-3p, hsa-miR-335-3p, hsa-miR-3677-5p, hsa-miR-4469, hsa-miR-6742-5p, hsa-miR-579-3p, hsa-miR-6870-5p, hsa-miR-301b-3p, hsa-miR-4723-5p, hsa-miR-5693, hsa-miR-222-3p, hsa-miR-371b-5p, hsa-miR-3175, hsa-miR-4790-5p, hsa-miR-6868-3p, hsa-miR-454-3p, hsa-miR-153-5p, hsa-miR-4525, hsa-miR-544b, hsa-miR-6089, hsa-miR-513a-3p, hsa-miR-6766-5p, hsa-miR-4286, hsa-miR-3667-3p,
hsa-miR-1470, hsa-miR-665, hsa-miR-5011-5p, hsa-miR-6734-3p, hsa-miR-6887-5p, hsa-miR-4323, hsa-miR-1185-2-3p, hsa-miR-6764-5p, hsa-miR-656-5p, hsa-miR-216a-5p, hsa-miR-4795-3p, hsa-miR-17-5p, hsa-miR-4484, hsa-miR-125a-5p, hsa-miR-526b-3p, hsa-miR-877-3p, hsa-miR-6893-5p, hsa-miR-4775, hsa-miR-548az-5p, hsa-miR-4763-3p, hsa-miR-190a-3p, hsa-miR-20b-5p, hsa-miR-4713-3p, hsa-miR-130a-3p, hsa-miR-8070,
hsa-miR-144-3p, hsa-miR-3666, hsa-miR-654-5p, hsa-miR-150-5p, hsa-miR-5698, hsa-miR-4742-3p, hsa-miR-616-5p, hsa-miR-3615, hsa-miR-371a-5p, hsa-miR-4671-3p, hsa-miR-1200, hsa-miR-4328, hsa-miR-4324, hsa-miR-130b-3p, hsa-miR-126-5p, hsa-miR-6823-5p, hsa-miR-6737-5p, hsa-miR-6812-3p, hsa-miR-1207-5p, hsa-miR-342-5p, hsa-miR-513c-3p, hsa-miR-5696, hsa-miR-4443, hsa-miR-4264, hsa-miR-1277-5p,
hsa-miR-6819-5p, hsa-let-7f-2-3p, hsa-miR-6729-5p, hsa-miR-296-3p, hsa-miR-4667-3p, hsa-miR-3163, hsa-miR-519d-3p, hsa-miR-4796-5p, hsa-miR-4435, hsa-miR-541-3p, hsa-miR-4473, hsa-miR-93-5p, hsa-miR-6083, hsa-miR-122b-5p, hsa-miR-4692, hsa-miR-6846-5p, hsa-miR-6515-5p, hsa-miR-372-5p, hsa-miR-520e-3p, hsa-miR-1250-3p, hsa-miR-374a-3p, hsa-miR-186-3p, hsa-miR-1185-1-3p, hsa-miR-6756-5p, hsa-miR-4524a-3p,
hsa-miR-629-5p, hsa-miR-4295, hsa-miR-940, hsa-miR-361-5p
